Transcription factor: E(spl)m7-HLH (Enhancer of split m7, helix-loop-helix)
Species: Drosophila melanogaster
Database: TFLink, small-scale evidence

Targets (3):
- ac (achaete): electrophoretic mobility shift assay [REDfly]; PMID 20965965, 7958929
- erm (earmuff): electrophoretic mobility shift assay [REDfly]; PMID 20965965, 28899667
- phyl (phyllopod): electrophoretic mobility shift assay [REDfly]; PMID 20965965, 25404315
